Set: HP_DIFFUSE_SKIN_ATROPHY
Species: Homo sapiens
Database: MSigDB 2026.2.Hs, Human Phenotype Ontology
Description: Diffuse skin atrophy
Exact source: HP:0007488

Members (6):
- CD28 (CD28 molecule)
- CTLA4 (cytotoxic T-lymphocyte associated protein 4)
- FERMT1 (FERM domain containing kindlin 1)
- GSN (gelsolin)
- PORCN (porcupine O-acyltransferase)
- TNFRSF1B (TNF receptor superfamily member 1B)
